Organism: Sus scrofa
Source: Gene Ontology annotations
Aspect: molecular function
Evidence codes: IBA biological aspect of ancestor; IEA electronic annotation

Genes annotated directly (1):
- SARDH: enables, IEA; IBA

GO term: sarcosine dehydrogenase activity
Catalysis of the reaction: sarcosine + H2O + electron-transfer flavoprotein = glycine + formaldehyde + reduced electron-transfer flavoprotein.
Identifier: GO:0008480
Parent terms: is a oxidoreductase activity, acting on the CH-NH group of donors, flavin as acceptor
